Organism: Nakaseomyces glabratus CBS 138
Source: Gene Ontology annotations
Aspect: biological process
Evidence codes: IEA electronic annotation

Genes annotated directly (1):
- CAGL0J04598g: acts upstream of or within, IEA

Further genes annotated to more specific terms (3):
- CAGL0I09592g
- CAGL0M12881g
- URA3 (orotidine-5'-phosphate decarboxylase)

GO term: pyrimidine nucleobase biosynthetic process
The chemical reactions and pathways resulting in the formation of pyrimidine nucleobases, 1,3-diazine, organic nitrogenous bases.
Identifier: GO:0019856
Synonyms: pyrimidine base anabolism; pyrimidine base biosynthesis; pyrimidine base biosynthetic process; pyrimidine base formation; pyrimidine base synthesis
Parent terms: is a pyrimidine nucleobase metabolic process; is a nucleobase biosynthetic process; is a pyrimidine-containing compound biosynthetic process
Child terms with annotated genes: 'de novo' pyrimidine nucleobase biosynthetic process (3); uracil biosynthetic process (1)
